ZNF761 (zinc finger protein 761)
Homo sapiens, ChEA3 tissue library, osteoblast

Content: genes co-expressed with the factor in samples of this tissue

Co-expressed genes (300):
ZNF234, ZMYM6, GOLM2, ITSN2, ZNF549, GOLGB1, ZNF224, ZNF841, OSBPL2, ATOSA, AGO4, TEP1, DNAJC10, ZNF225, ANKIB1, UBN2, ZNF75D, GATAD1, LRRC37A16P, ZNF566, KRIT1, HEATR5B, EIF2AK3, LAMP2, MPDZ,
NBPF12, SH3YL1, RMDN2, DCAF17, RNF146, ZNF439, ZNF570, UBR2, EDEM3, ZNF189, ZKSCAN1, MAP4K5, NCOA3, ZNF780B, ZNF638, TRIM13, RP11-632K20.7, FKBP9, VPS54, ZNF491, MON2, PLGLB1, GLS, EFR3A, MFN1,
TBC1D19, NAA30, PIGN, ATP11B, BRAF, HERC2P9, ZNF605, PLG, GON4L, VPS8, PFN1P2, FAM13B, PIK3CA, ZNF84, TMF1, DNAJB14, NPIPB4, SLC35B3, ZNF320, ZNF528, CMTR2, ZNF12, ZSCAN30, AC024560.3, CAPN7,
ZNF773, ANKRD42, NEMF, CCSER2, KIDINS220, SCARB2, TRAPPC11, B3GALNT1, RELCH, PEAK1, TBCEL, ZNF529, RAB3GAP2, SKIC3, OSBPL8, TPK1, RAB11FIP1P1, ZNF44, RNF11, PRDM15, SENP6, ZC3H11A, ZNF417, SEL1L, SETD7,
BRD10, PPIC, SERINC1, ZNF846, VPS41, SCYL2, SERINC3, TRAPPC8, DDHD1, SEC31A, ZNF197, TTC3, ZNF329, ZNF333, WDR26, AP4E1, SMG1, BCLAF3, SLC30A4, ZNF559, GPATCH2L, ZNF616, TSC1, NCKAP1, CYP4V2,
RCBTB1, ZDHHC21, COPZ2, CLCC1, HEATR5A, SLC39A6, DOP1A, INPP4A, SPIRE1, ZNF606, PDCD6IP, CHD9, SS18, ZFYVE16, ZNF28, LMF1, PTPRM, ZNF449, ZNF287, SETX, GALNT11, ARID4B, FEM1B, KIAA1671, PRSS23,
TTC14, CTD-2245F17.3, DIPK1A, SLC30A5, COG3, RGL4, PPIP5K2, AKAP9, TTC21A, URI1, ZNF671, SGMS2, MIA2, RALGAPA1, ZNF737, RP11-927P21.5, DCAF10, RCOR3, SPG11, USP34, SARAF, EEA1, MED23, PHKB, KIAA0753,
VPS50, UGGT2, FNDC3B, LRP6, RANBP2, HYDIN2, SRPK2, ALS2, CCDC186, TMEM106B, TOR1AIP1, LHX4, USP45, TK2, HECTD1, DNAH1, TARBP1, ANKRD26, PLA2G12A, ZNF621, ITPRIPL2, RALGAPB, DMXL2, ZNF181, ZBTB1,
WDFY3, TRIM4, RBM39, AFF4, VPS13B, ZNF615, CLDN18, ZNF623, ZNF708, ERV3-1, ZNF800, ZNF419, PCGF5, SLC33A1, ZNF18, GARIN1A, LRRC37A2, N4BP2L2, MAN1A2, TMEM181, KLHL7, ARFGEF1, HYCC2, SMG1P7, TASOR,
SLC35F5, LSMEM1, ZNF81, NNT, ZBTB11, RNF6, C19orf12, TMEM184C, KIF16B, CLK4, FAM171B, USP38, PCF11, TAF1, DDR2, OXR1, OAT, NPHP3, EFCAB6, SPAG9, LONP2, SNX13, MTDH, NAP1L3, PLEKHA8,
ZNF83, MIA3, ITFG1, ZNF655, LUM, PHF20L1, CRK, ZNF816, ZNF559-ZNF177, KLC1, GPBP1L1, OGT, PLGLB2, TREH, TRIP11, CLN5, ZKSCAN8, WDR11, VPS36, TOGARAM1, MAP1A, INO80D, PPFIA1, XPR1, MFSD1,
MARK3, AF011889.5, RIMOC1, ZBTB40, GK5, DAAM1, ATF2, ZNF251, SLC37A3, AP5M1, RP4-777O23.3, SLC25A46, ETNK1, SH3GL1P1, DOCK5, DNAJC13, BBS9, FAT1, CPLANE1, SLC35A3, TRPM7, LHFPL6, RESF1, NFAT5, ARHGAP12
